calcium channel complex
Xenopus tropicalis, Gene Ontology annotations

An ion channel complex through which calcium ions pass.

Identifier: GO:0034704
Parent terms: is a cation channel complex
Child terms with annotated genes: voltage-gated calcium channel complex (23); uniplex complex (6)
Aspect: cellular component
Evidence codes: IEA electronic annotation

Genes annotated directly (1):
- micu1 (mitochondrial calcium uptake 1): part of, IEA

Further genes annotated to more specific terms (28):
- cacna1s (calcium channel, voltage-dependent, L type, alpha 1S subunit)
- cacna1b (calcium voltage-gated channel subunit alpha1 B)
- cacna2d3 (calcium channel, voltage-dependent, alpha 2/delta subunit 3)
- cacna2d4 (calcium channel, voltage-dependent, alpha 2/delta subunit 4)
- cacna1h (calcium channel, voltage-dependent, T type, alpha 1H subunit)
- cacna1e (calcium channel, voltage-dependent, R type, alpha 1E subunit)
- cacnb2 (calcium channel, voltage-dependent, beta 2 subunit)
- smdt1 (single-pass membrane protein with aspartate-rich tail 1)
- cacng1 (calcium channel, voltage-dependent, gamma subunit 1)
- cacnb3 (calcium channel, voltage-dependent, beta 3 subunit)
- cacng4 (calcium channel, voltage-dependent, gamma subunit 4)
- cacna1i (calcium channel, voltage-dependent, T type, alpha 1I subunit)
- micu2 (mitochondrial calcium uptake 2)
- cacnb1 (calcium channel, voltage-dependent, beta 1 subunit)
- cachd1 (cache domain containing 1)
- cacng6 (calcium channel, voltage-dependent, gamma subunit 6)
- cacna1a (calcium channel, voltage-dependent, P/Q type, alpha 1A subunit)
- stac3 (SH3 and cysteine rich domain 3)
- cacng2 (calcium channel, voltage-dependent, gamma subunit 2)
- cacna1f (calcium channel, voltage-dependent, L type, alpha 1F subunit)
- micu3 (mitochondrial calcium uptake family member 3)
- cacnb4 (calcium channel, voltage-dependent, beta 4 subunit)
- mcu (mitochondrial calcium uniporter)
- cacna1c (calcium channel, voltage-dependent, L type, alpha 1C subunit)
- mcub (mitochondrial calcium uniporter dominant negative beta subunit)
- cacna2d1 (calcium channel, voltage-dependent, alpha 2/delta subunit 1)
- cacna2d2 (calcium voltage-gated channel auxiliary subunit alpha2delta 2)
- cacna1g (calcium channel, voltage-dependent, T type, alpha 1G subunit)
